Organism: Mus musculus
Source: Enrichr library MGI Mammalian Phenotype Level 4 2024
Set type: genes associated with a phenotype
Resource: http://www.informatics.jax.org/

Genes (22):
- Cd79a (CD79A antigen (immunoglobulin-associated alpha))
- Igkc (immunoglobulin kappa constant)
- Fas (Fas cell surface death receptor)
- Ar (androgen receptor)
- Def6 (differentially expressed in FDCP 6)
- Bcl2 (B cell leukemia/lymphoma 2)
- Rag2 (recombination activating gene 2)
- Gnrh1 (gonadotropin releasing hormone 1)
- Hsd17b11 (hydroxysteroid (17-beta) dehydrogenase 11)
- Btk (Bruton agammaglobulinemia tyrosine kinase)
- Tnfrsf11b (tumor necrosis factor receptor superfamily, member 11b (osteoprotegerin))
- Bcl2l11 (BCL2 like 11)
- Cd74 (CD74 antigen (invariant polypeptide of major histocompatibility complex, class II antigen-associated))
- Klhl6 (kelch-like 6)
- Bmf (BCL2 modifying factor)
- Lyn (Lyn proto-oncogene, Src family tyrosine kinase)
- Rag1 (recombination activating 1)
- Dlk1 (delta like non-canonical Notch ligand 1)
- Tnfsf13b (tumor necrosis factor (ligand) superfamily, member 13b)
- Cd72 (CD72 antigen)
- Bach2 (BTB and CNC homology, basic leucine zipper transcription factor 2)
- Nfkbia (nuclear factor of kappa light polypeptide gene enhancer in B cells inhibitor, alpha)

Gene set: Increased Immature B Cell Number MP:0008214
